pleurisy
Mus musculus, Rat Genome Database disease ontology annotations

A pleural disease that is characterized by inflammation of the pleura, the lining of the pleural cavity surrounding the lungs.

Identifier: DOID:10247
Synonyms: pleurisies; pleuritides; pleuritis
Parent terms: is a pleural disease; is a Respiratory Tract Infections
Child terms with annotated genes: pleuropneumonia (1)
Evidence codes: IDA direct assay; IEP expression pattern; IMP mutant phenotype; ISO sequence orthology

Genes annotated directly (36):
- Cxcl9 (C-X-C motif chemokine ligand 9): IEP PMID:14527170
- Il1b (interleukin 1 beta): IEP PMID:20175894; ISO from CTD PMID:11181422; ISO PMID:20141620; 1 more
- Dnah11 (dynein, axonemal, heavy chain 11): ISO from ClinVar PMID:25741868
- Il15 (interleukin 15): ISO PMID:10823416
- Alox5 (arachidonate 5-lipoxygenase): ISO PMID:9109363
- Cxcl1 (C-X-C motif chemokine ligand 1): IEP PMID:14527170
- Csf3 (colony stimulating factor 3 (granulocyte)): ISO PMID:8841835
- Ccr3 (C-C motif chemokine receptor 3): IMP PMID:17158890
- C3 (complement component 3): IEP PMID:18256172
- Ada (adenosine deaminase): IDA PMID:16860713
- Elane (elastase, neutrophil expressed): ISO PMID:20860667
- Ccl5 (C-C motif chemokine ligand 5): IEP PMID:18672096
- Ptgs2 (prostaglandin-endoperoxide synthase 2): ISO PMID:15740981; ISO PMID:20141620
- Tnf (tumor necrosis factor): IMP PMID:11161459; ISO from CTD PMID:11181422; ISO PMID:20141620
- Bdkrb2 (bradykinin receptor, beta 2): IMP PMID:15316088; ISO PMID:9208140
- Il1rn (interleukin 1 receptor antagonist): ISO PMID:8491511
- Ednra (endothelin receptor type A): IMP PMID:15107459
- Selp (selectin, platelet): IEP PMID:21147071; ISO from CTD PMID:11181422
- Ptafr (platelet-activating factor receptor): treatment, ISO PMID:8395390
- Esr1 (estrogen receptor 1 (alpha)): ISO PMID:17035596
- Pla2g6 (phospholipase A2, group VI): ISO PMID:15003994
- Cxcl2 (C-X-C motif chemokine ligand 2): IEP PMID:14527170; ISO PMID:21549112
- Icam1 (intercellular adhesion molecule 1): IEP PMID:19056932; ISO from CTD PMID:11181422; ISO PMID:19714575
- Serpine1 (serine (or cysteine) peptidase inhibitor, clade E, member 1): susceptibility, ISO PMID:23052617
- Nfe2l2 (nuclear factor, erythroid derived 2, like 2): IMP PMID:14673141
- Ccl11 (C-C motif chemokine ligand 11): IEP PMID:11877329; ISO PMID:11564646
- Il6 (interleukin 6): ISO from CTD PMID:11181422
- Anxa1 (annexin A1): ISO PMID:15784654
- Bdkrb1 (bradykinin receptor, beta 1): ISO PMID:11853231
- Cat (catalase): IEP PMID:19778612
- Mpo (myeloperoxidase): IEP PMID:11577999
- Cxcl10 (C-X-C motif chemokine ligand 10): IEP PMID:14527170
- Il17a (interleukin 17A): treatment, ISO PMID:21898269
- Nos2 (nitric oxide synthase 2, inducible): ISO PMID:20141620; ISO PMID:21898269
- Ccl25 (C-C motif chemokine ligand 25): IEP PMID:18056919
- Il10 (interleukin 10): ISO from CTD PMID:11181422
